Organism: Homo sapiens
Source: Enrichr library Rare Diseases AutoRIF ARCHS4 Predictions
Set type: genes associated with a disease
Resource: https://amp.pharm.mssm.edu/geneshot/

Genes (200):
ACO1 ACTN1 ADAM9 ADAMTS2 ADGRL4 ANXA2 ANXA5 AP2M1 ARSJ ASPH BCAP31 BMP1 BOK C1orf198 CALD1 CALR CALU CAPN2 CAV1 CAV2 CAVIN1 CAVIN3 CCDC80 CCN1 CCN2
CCND1 CD151 CD248 CD276 CD59 CD63 CD81 CHPF CHPF2 CHST3 CKAP4 CLIC4 CLMP CNOT12 COL12A1 COL1A1 COL1A2 COL4A2 COL5A1 COL5A2 COL6A1 COL6A2 COL6A3 COLGALT1 COPG1
COPZ2 CRIM1 CRTAP CTHRC1 CTNNA1 CYB5R3 DAP DDR2 DSTN DUSP14 ECM1 EFEMP2 EHD2 EMP1 EVC EXT1 EXT2 FAM114A1 FBLN5 FBN1 FERMT2 FKBP10 FKBP1A FKBP9 FN1
FRMD6 FSTL1 GAS6 GBA1 GBE1 GNG12 GPAM GPC1 GPX8 HDLBP HEG1 HTRA1 IGFBP4 IGFBP6 IGFBP7 ILK ITGB1 ITGB5 KDELR2 KDELR3 KIRREL1 LAMA4 LAMB1 LAMB2 LAMC1
LAMP1 LAPTM4A LAYN LGALS1 LGALS3BP LIMA1 LMNA LOX LOXL1 LOXL2 LRP1 LTBP2 MCAM ME1 MGLL MMP14 MMP2 MRC2 MXRA8 MYL6 MYL9 MYO1C MYOF NDST1 NIBAN2
NID1 NNMT NRP1 NT5E NTN4 NUCB1 OSMR PALM2AKAP2 PARVA PCOLCE PDCD1LG2 PDGFRB PDIA6 PDLIM4 PDLIM7 PIGT PKM PLIN3 PLOD1 PLOD3 PLXND1 PMP22 PPIB PPIC PRSS23
PTTG1IP PVR PXDC1 PXDN RAB11FIP5 RAI14 RCN1 RCN3 RHOA RHOC RPN1 RRAS S100A16 SDC4 SDF4 SEC61A1 SEPTIN2 SERPINH1 SH3BP4 SHC1 SLC39A13 SLC39A7 SQSTM1 SRPX SRPX2
STC2 SURF4 SYDE1 TAGLN TAX1BP3 TGFB1I1 TIMP2 TMBIM6 TMED9 TMEM43 TNFRSF12A TPM4 TRAM1 TRAM2 TSPAN4 TUBB6 TWSG1 UBTD1 VAMP3 VASN VAT1 VEGFC VIM WDR1 WNT5B

Set: Quebec platelet disorder
